# temporal lobe marginal layer

Organism: Mus musculus
Source: Alliance of Genome Resources curated wild-type expression
Aspect: anatomical structure

Genes expressed here (1):
- Fut4 (fucosyltransferase 4): (TS26, immunohistochemistry) PMID:9174259

Identifier: EMAPA:18798
Parent terms: part of temporal lobe
